Regulator: Taf7 (TATA-box binding protein associated factor 7)
Species: Mus musculus
Database: RegNetwork

Targets (32):
Taf4, Senp3, Taf3, Prpf31, Sap130, Kat8, Taf5, Atxn7l3, Taf1, Max, Taf9, Eny2, Chd8, Rnf2, Mcrs1, Usp22, Taf2, Taf9b, Ccnt1, Taf8, Tada2b, Tbp, Cdk9, Kat2a, Sgf29,
Pelp1, Ruvbl1, Tada1, Taf6, Mga, E2f6, Rbbp5
